# CBLC

Organism: Homo sapiens
Source: Harmonizome dataset Pathway Commons Protein-Protein Interactions
Set type: interacting protein
Association: protein-protein associations from low-throughput or high-throughput protein-protein interaction data
Measurement: association by data aggregation

Cbl proto-oncogene C, E3 ubiquitin protein ligase. This gene encodes a member of the Cbl family of E3 ubiquitin ligases. Cbl proteins play important roles in cell signaling through the ubiquitination and subsequent downregulation of tyrosine kinases. Expression of this gene may be restricted to epithelial cells, and alternatively spliced transcript variants encoding multiple isoforms have been observed for this gene. [provided by RefSeq, Feb 2012] (NCBI Entrez Gene Database, 23624)

Genes (41):
UBE2K UBE2L6 NACAD CHFR TRIP6 UBE2D3 ERBB4 GRB2 ERBB3 UBE2D1 LYN SH3GL3 USP21 SRC ITCH OXA1L UBE2H MET ERBB2 ZAP70 BIRC2 TGFB1I1 UBE2L3 TRAF4 SPRY2
TRIM46 UBE2R2 UBC OTUD6A EGFR SHC1 PDLIM7 UBE2D2 CD2AP ABI1 RET CKM FYN USP2 UBE2I CRK

Link: http://www.ncbi.nlm.nih.gov/gene/23624
